Organism: Mus musculus
Source: miEAA, GO Annotations indirect mature

microRNAs (11):
mmu-miR-1199-5p, mmu-miR-148a-3p, mmu-miR-185-5p, mmu-miR-340-5p, mmu-miR-3473a, mmu-miR-34b-5p, mmu-miR-539-5p, mmu-miR-706, mmu-miR-714, mmu-miR-741-3p, mmu-miR-882

microRNA set: negative regulation of hydrogen peroxide-mediated programmed cell death (GO:1901299)
